Organism: Homo sapiens
Source: miEAA, miRTarBase mature

microRNAs (1):
- hsa-let-7a-5p

microRNA set: CYP2R1
